Organism: Homo sapiens
Source: Probes & Drugs

Targets (6):
- GRM5 (glutamate metabotropic receptor 5): cellular pActivity 4.82
- NPC1 (NPC intracellular cholesterol transporter 1): biochemical pActivity 5.6
- PHKA2 (phosphorylase kinase regulatory subunit alpha 2): biochemical pActivity 4.55
- RAB9A (RAB9A, member RAS oncogene family): biochemical pActivity 5.55
- RORC (RAR related orphan receptor C): biochemical pActivity 4.72
- SMN1 (survival of motor neuron 1, telomeric): biochemical pActivity 4.9

Compound: WAY-626161
